PMC6697957 F3
Homo sapiens, Enrichr library PFOCR Pathways 2023

Study: PMC6697957
Set type: genes read from a pathway figure of a published paper
Resource: https://pfocr.wikipathways.org/

Genes (10):
ANXA6, BMP2, LRP5, LRP6, RUNX2, SMAD1, SMAD5, SMO, SOX9, WNT5A
